proteasome accessory complex
Homo sapiens, Gene Ontology annotations

A protein complex, that caps one or both ends of the proteasome core complex and regulates entry into, or exit from, the proteasome core complex.

Identifier: GO:0022624
Parent terms: is a protein-containing complex; part of proteasome complex; part of intracellular anatomical structure
Child terms with annotated genes: proteasome regulatory particle (22); proteasome activator complex (3)
Aspect: cellular component
Evidence codes: IDA direct assay; IEA electronic annotation; ISS sequence or structural similarity

Genes annotated directly (2):
- PSMD11 (proteasome 26S subunit, non-ATPase 11): part of, IDA PMID:22972301; IEA
- PSMC2 (proteasome 26S subunit, ATPase 2): part of, ISS

Genes annotated directly: part of, ISS; IEA (15):
PSMD6, PSMD4, PSMD14, PSMC6, PSMC1, PSMD3, PSMD8, PSMC5, PSMD13, PSMD2, PSMD12, PSMD5, PSMD1, PSMC4, PSMC3

Further genes annotated to more specific terms (8):
- SEM1 (SEM1 26S proteasome subunit)
- ADRM1 (ADRM1 26S proteasome ubiquitin receptor)
- PSME1 (proteasome activator subunit 1)
- PSMD7 (proteasome 26S subunit, non-ATPase 7)
- PSME2 (proteasome activator subunit 2)
- PSMD9 (proteasome 26S subunit, non-ATPase 9)
- PSME3 (proteasome activator subunit 3)
- PSMD10 (proteasome 26S subunit, non-ATPase 10)
